Endothelial cells, Tibial articular cartilages
Homo sapiens, singleCellBase

Papers: Synovial cell cross-talk with cartilage plays a major role in the pathogenesis of osteoarthritis
Tissue: Tibial articular cartilages

Markers, PMID 32616761 (2):
PLVAP, TM4SF1
